WikiPathways 2016
Organism: Homo sapiens
Source: Enrichr
Each entry lists genes taking part in a curated pathway.

COX8A, COX5A, CYP2C9, CYP2C8, EPHX2, GSTP1, CYP2J2 (Arachidonate Epoxygenase / Epoxide Hydrolase Homo sapiens WP678)
APOBEC3G, CBFB, CUL5, UBB, RUNX1, LOC100506403, ELOB, ELOC (Dual hijack model of Vif in HIV infection Homo sapiens WP3300)
SCT, CBLIF, GRP, CCK, GAST, VIP, MUC6 (Gastric acid production Homo sapiens WP2596)
HRH2, ATP4A, CHRM1, CCKBR, GAST (Secretion of Hydrochloric Acid in Parietal Cells Homo sapiens WP2597)
HSD11B2, CYP17A1, HSD3B1, CYP11A1, CYP11B2, CYP21A2, HSD3B2, HSD11B1 (Glucocorticoid & Mineralcorticoid Metabolism Homo sapiens WP237)
TG, TPO, TRH, CGA, SLC5A5, TSHR (Thyroxine (Thyroid Hormone) Production Homo sapiens WP1981)
MAG, GAP43, CNP, MSN, PLP1, MBP, TPPP (Glial Cell Differentiation Homo sapiens WP2276)
RPIA, G6PD, RPE, PGLS, TALDO1, PGD, TKT (Pentose Phosphate Pathway Homo sapiens WP134)
TDO2, NMNAT1, AFMID, QPRT, KYNU, HAAO, KMO, NADSYN1 (NAD Biosynthesis II (from tryptophan) Homo sapiens WP2485)
FMO1, FMO2, FMO3, FMO4, FMO5 (Catalytic cycle of mammalian Flavin-containing MonoOxygenases (FMOs) Homo sapiens WP688)
CYP2A6, CYP2B6, AOX1, FMO3, UGT1A4, UGT1A9 (Nicotine Metabolism Homo sapiens WP1600)
SULT1A2, SULT1A1, NAT2, CYP1A2, UGT1A4, UGT1A9 (Arylamine metabolism Homo sapiens WP694)
MSRA, CYP1A2, MSRB3, CYP1B1, MSRB2 (Sulindac Metabolic Pathway Homo sapiens WP2542)
AKR7A3, EPHX1, GSTM1, CYP2A13, CYP1A2, CYP3A4, AKR7A2 (Aflatoxin B1 metabolism Homo sapiens WP699)
SLCO1B1, ABCC2, ABCB1, ABCC3, UGT1A1, CYP2D6, CYP3A4, UGT2B7 (Codeine and Morphine Metabolism Homo sapiens WP1604)
CES1, PON1, ESD, PON3, PON2, CES5A, LIPA, CES2 (Phase I biotransformations, non P450 Homo sapiens WP136)
NOS3, MB, AOX1, HBA1, NOS1, XDH, NOS2, MT-CO1 (Effects of Nitric Oxide Homo sapiens WP1995)
ACHE, PCYT1A, PDHA2, PDHA1, CHKA, CHAT, PEMT (Acetylcholine Synthesis Homo sapiens WP528)
GLYATL2, LOC100287413, GLYATL1, GLYAT, ACSS2 (Amino acid conjugation of benzoic acid Homo sapiens WP521)
PTBP1, STK11, CTDSP1, STRADB, SIX4, PRKAA1 (mir-124 predicted interactions with cell cycle and differentiation  Homo sapiens WP3595)
HMGCL, HMGCS2, OXCT1, BDH1, ACAT1 (Synthesis and Degradation of Ketone Bodies Homo sapiens WP311)
XRCC5, XRCC6, XRCC4, MRE11, PRKDC, NHEJ1, RAD50 (Non-homologous end joining Homo sapiens WP438)
DDX1, NBN, MRE11, DROSHA, ATM, DGCR8, RAD50 (DDX1 as a regulatory component of the Drosha microprocessor Homo sapiens WP2942)
STAT3, MAPK3, MAPK1, EGFR, JAK1 (TCA Cycle Nutrient Utilization and Invasiveness of Ovarian Cancer Homo sapiens WP2868)
FTO, IRX3, TBX1, IRX5, PRDM16, ARID5B, UCP1, PPARGC1A (FTO Obesity Variant Mechanism Homo sapiens WP3407)
ID1, CDKN1A, ID2, USP1, ARCN1 (miR-517 relationship with ARCN1 and USP1 Homo sapiens WP3596)
HEY1, VEGFC, HIF1AN, HES1, MIR31, HIF1A, VEGFA, VEGFB (miR-148a/miR-31/FIH1/HIF1?-Notch signaling in glioblastoma  Homo sapiens WP3593)
XPO5, DICER1, DROSHA, DGCR8, RAN, TARBP2 (miRNA Biogenesis Homo sapiens WP2338)
ERI1, XPO5, DICER1, DROSHA, DGCR8 (RNA interference Homo sapiens WP2805)
